Organism: Homo sapiens
Source: Harmonizome dataset GeneRIF Biological Term Annotations
Set type: biological term
Association: gene-biological term associations from literature-supported statements describing functions of genes
Measurement: association by literature curation

Genes (18):
- AGT (angiotensinogen)
- AMOT (angiomotin)
- ANGPT2 (angiopoietin 2)
- ANXA2 (annexin A2)
- COL18A1 (collagen type XVIII alpha 1 chain)
- CTSD (cathepsin D)
- HSPA4 (heat shock protein family A (Hsp70) member 4)
- HSPB1 (heat shock protein family B (small) member 1)
- HSPD1 (heat shock protein family D (Hsp60) member 1)
- ITGAM (integrin subunit alpha M)
- ITGB2 (integrin subunit beta 2)
- MMP14 (matrix metallopeptidase 14)
- MMP2 (matrix metallopeptidase 2)
- MMP9 (matrix metallopeptidase 9)
- PLG (plasminogen)
- PTGS2 (prostaglandin-endoperoxide synthase 2)
- SELE (selectin E)
- VEGFA (vascular endothelial growth factor A)

Gene list: angiostatin
